Organism: Homo sapiens
Source: DSigDB
Evidence: text mining of abstracts

Genes named with it (112):
- ABCA1 (ATP binding cassette subfamily A member 1): PMID 22086922, 22285226, 19686046, 22128176, 20414191, 23566306
- ACACA (acetyl-CoA carboxylase alpha): PMID 24042997, 22159273, 24085619, 23349482, 23876229
- ACE (angiotensin I converting enzyme): PMID 20085504, 23116847, 20130736, 19995939, 19995939, 20739164
- ACKR5 (atypical chemokine receptor 5): PMID 20032812, 23968387, 24485988, 21956423, 21956423, 24587658
- AGT (angiotensinogen): PMID 20515785, 21785727, 21622283, 23811449, 21733307, 21373947
- AKR1B1 (aldo-keto reductase family 1 member B): PMID 20520742, 21562641, 20514433, 22752999, 24604499, 22285226
- ALB (albumin): PMID 23255587, 23592780, 23786004, 22723585, 22160775, 20633945
- APRT (adenine phosphoribosyltransferase): PMID 24436333, 20055755, 22213537, 22120740, 22402411, 20511553
- ATP1B1 (ATPase Na+/K+ transporting subunit beta 1): PMID 23264576, 22102285, 23341497, 23269825, 23336340
- ATP8A2 (ATPase phospholipid transporting 8A2): PMID 22347382, 23229602, 21241708, 22776428, 24381066, 23266804
- AURKB (aurora kinase B): PMID 22247267, 19923236, 21549699, 21548553, 23116847, 24491314
- BBS9 (Bardet-Biedl syndrome 9): PMID 21860785, 23131129, 21429727, 23961816, 24711587, 24535138
- BCL2 (BCL2 apoptosis regulator): PMID 20813126, 19941892, 21600594, 23107449, 21385586, 21170812
- BRD2 (bromodomain containing 2): PMID 24010204, 19501822, 20716612, 24602753, 24489512, 21138907
- CBL (Cbl proto-oncogene): PMID 24355623, 23091482, 24434080, 21813810, 23029549, 23819696
- CBS (cystathionine beta-synthase): PMID 23180124, 21145608, 21051487, 23435899, 23844167
- CFB (complement factor B): PMID 23950722, 24056499, 20718290, 20540820, 23870025, 24604499
- CSN2 (casein beta): PMID 23408088, 24061563, 23992796, 22094487, 21745631, 21533627
- CYBB (cytochrome b-245 beta chain): PMID 23233774, 20450156, 21776463, 21146169, 22474431, 24361606
- CYCS (cytochrome c, somatic): PMID 24063314, 22426756, 21530570, 24587658, 23657904, 23275508
- CYLD (CYLD lysine 63 deubiquitinase): PMID 21674818, 20189782, 23192854, 22277115, 23850822
- CYP2C8 (cytochrome P450 family 2 subfamily C member 8): PMID 23571713, 24718641, 21530570, 23729813, 19633817
- CYREN (cell cycle regulator of NHEJ): PMID 22190023, 21396140, 23142792, 23696386, 21240668
- DDR2 (discoidin domain receptor tyrosine kinase 2): PMID 20647326, 19713474, 21190818, 24200777, 23440198, 21222652
- DECR1 (2,4-dienoyl-CoA reductase 1): PMID 22247506, 23497367, 20621833, 21063702, 24374344, 24547812
- DHFR (dihydrofolate reductase): PMID 22923473, 22473784, 22189162, 22127373, 20801629
- DIANPH: PMID 21622283, 22342673, 22094487, 23116847, 24098551, 24098551
- EDN1 (endothelin 1): PMID 24158651, 24158651, 24719637, 22189162, 23872130, 21795992
- EMCN (endomucin): PMID 21612441, 24520490, 21664518, 23662406, 23785692
- EPHX1 (epoxide hydrolase 1): PMID 21190818, 24867192, 24867192, 24867192, 19633817
- FOXO1 (forkhead box O1): PMID 23533474, 23533474, 24445051, 24445051, 24486395
- G6PC1 (glucose-6-phosphatase catalytic subunit 1): PMID 21327497, 21327497, 23207906, 22724169, 22724169, 22214556
- GAA (alpha glucosidase): PMID 20180405, 20056217, 23926479, 22018150, 23713244, 21268696
- GCG (glucagon): PMID 21907189, 24741367, 22134200, 22134200, 24753209, 24753209
- GCK (glucokinase): PMID 23621087, 23272249, 21028874, 21028874, 24637025, 21404442
- GINS1 (GINS complex subunit 1): PMID 21371432, 22543624, 22355328, 22698815, 24042997, 22159273
- GLUD1 (glutamate dehydrogenase 1): PMID 20693683, 21609775, 20826560, 22027303, 23876229
- GP6 (glycoprotein VI platelet): PMID 22960064, 22159273, 24788483, 23039229, 23039229, 24157375
- GPX1 (glutathione peroxidase 1): PMID 20615418, 24119801, 21967820, 22544689, 21745631, 21813810
- GSTK1 (glutathione S-transferase kappa 1): PMID 22102285, 23797660, 21625951, 21204849, 20506327
- HAVCR1 (hepatitis A virus cellular receptor 1): PMID 24283966, 20441221, 23656373, 22561114, 22342673, 23055265
- HBB (hemoglobin subunit beta): PMID 22864905, 24813286, 22723585, 24167960, 21196355, 22537769
- HERC2 (HECT and RLD domain containing E3 ubiquitin protein ligase 2): PMID 22073218, 23506862, 22916914, 21621509, 21165569, 24043574
- HK1 (hexokinase 1): PMID 21719539, 20878538, 22698815, 23233856, 23112412, 20978190
- HMOX1 (heme oxygenase 1): PMID 20414191, 20414191, 22535755, 22535755, 21793851, 21793851
- HPD (4-hydroxyphenylpyruvate dioxygenase): PMID 22561114, 20132450, 20377688, 20730758, 22721947, 23826391
- HSD11B1 (hydroxysteroid 11-beta dehydrogenase 1): PMID 23825185, 21980870, 21889564, 23537367, 22356933, 23165539
- HSD17B6 (hydroxysteroid 17-beta dehydrogenase 6): PMID 22112775, 22305374, 23269825, 21276436, 23275508, 24431339
- ICAM1 (intercellular adhesion molecule 1): PMID 20032812, 20032812, 21244240, 21621801, 21956423, 20136425
- IFT46 (intraflagellar transport 46): PMID 23233774, 23811449, 21776463, 21733307, 21373947, 20882287
- IGFBP1 (insulin like growth factor binding protein 1): PMID 21967820, 22626778, 22280920, 22280920, 20044786, 20044786
- IL10 (interleukin 10): PMID 20409588, 23968387, 24485988, 22092915, 23176799, 24631386
- IL6 (interleukin 6): PMID 21371432, 24132574, 21533627, 24485988, 24088862, 24083871
- INS (insulin): PMID 22132800, 22081046, 21205113, 19930762, 22932700, 21907189
- INSR (insulin receptor): PMID 21785619, 21785619, 22682225, 22280920, 20979642, 22649556
- IRS4 (insulin receptor substrate 4): PMID 21785619, 23091482, 20233219, 24788483, 24788483, 23566306
- ISYNA1 (inositol-3-phosphate synthase 1): PMID 21146548, 22543687, 21083420, 23968387, 20423151, 20655900
- JUP (junction plakoglobin): PMID 23072425, 24958260, 24650559, 24657347, 24206706
- KHK (ketohexokinase): PMID 20841500, 24900346, 24900346, 23341889, 24177030, 24177030
- KHSRP (KH-type splicing regulatory protein): PMID 21636919, 21636919, 21253566, 23455438, 21327497, 24436333
- LBR (lamin B receptor): PMID 23999062, 21279346, 21029757, 23879744, 20441146, 20933541
- LCN1 (lipocalin 1): PMID 22579870, 23245847, 24031804, 21565770, 23559042, 20680564
- LDHA (lactate dehydrogenase A): PMID 22098674, 22098674, 23612651, 22117513, 20012280, 23585767
- LEP (leptin): PMID 21418711, 24928368, 19956074, 20660072, 21677052, 21684298
- LINC01194 (long independently transcribed non-coding RNA 1194): PMID 22354959, 20540820, 21801468, 21396140, 23693085, 22005406
- LNPEP (leucyl and cystinyl aminopeptidase): PMID 24432627, 23651453, 23662406, 23292365, 22058316, 20739164
- LYZ (lysozyme): PMID 21861728, 23804392, 20693683, 22060242, 20810182, 24088862
- MAPK3 (mitogen-activated protein kinase 3): PMID 20061544, 23816464, 24746618, 20222050, 21426864, 21426864
- MPO (myeloperoxidase): PMID 24001821, 20537891, 22806017, 23678406, 24020787, 23849469
- MTOR (mechanistic target of rapamycin kinase): PMID 23993551, 21806611, 24154960, 20010125, 22623530, 24445051
- NDUFA5 (NADH:ubiquinone oxidoreductase subunit A5): PMID 20884204, 24742994, 21952374, 21063702, 24352296, 24291189
- NFKB2 (nuclear factor kappa B subunit 2): PMID 24645313, 21122807, 23286672, 24585461, 23561047, 22687555
- NLK (nemo like kinase): PMID 22092758, 23371527, 22241049, 21683706, 21169447, 24096428
- NONO (non-POU domain containing octamer binding): PMID 24736531, 20579372, 22874424, 24491314, 24352154, 21441944
- NUCB2 (nucleobindin 2): PMID 21781361, 23693085, 22005406, 22005430, 23876229
- OCLN (occludin): PMID 22749137, 22525431, 19713474, 22018861, 21790940, 24321090
- OPTN (optineurin): PMID 21822900, 22802189, 21936573, 21936573, 23519735, 24161776
- PFKFB3 (6-phosphofructo-2-kinase/fructose-2,6-biphosphatase 3): PMID 22214556, 24566088, 23674815, 21464136, 24169697, 24633012
- PFKM (phosphofructokinase, muscle): PMID 21241708, 22096029, 22096029, 22213537, 22402411, 24280138
- PGD (phosphogluconate dehydrogenase): PMID 23427282, 22677172, 22677172, 22836489, 24486395
- PNPLA3 (patatin like domain 3, 1-acylglycerol-3-phosphate O-acyltransferase): PMID 21418711, 22617559, 22617559, 24693420, 22258332, 22190023
- PPARG (peroxisome proliferator activated receptor gamma): PMID 20649587, 23193424, 24434080, 20233219, 20004657, 20004657
- PRDX2 (peroxiredoxin 2): PMID 23264576, 22200676, 22315413, 21624494, 22254090, 20085790
- PTEN (phosphatase and tensin homolog): PMID 20956972, 24816759, 23674815, 24169697, 24349472
- PTK2B (protein tyrosine kinase 2 beta): PMID 22579970, 24211237, 20164156, 22280920, 24508751, 24491314
- PYGB (glycogen phosphorylase B): PMID 22805847, 20699582, 21219904, 22848048, 21087810
- REG3A (regenerating family member 3 alpha): PMID 21404442, 22018150, 23341497, 24788483, 24565674, 23773625
- RNASEH2A (ribonuclease H2 subunit A): PMID 23186684, 23962565, 21707971, 24750929, 23435630, 24753209
- ROS1 (ROS proto-oncogene 1, receptor tyrosine kinase): PMID 21459368, 23494980, 23029549, 21276436, 20607689, 25006525
- SERPINB2 (serpin family B member 2): PMID 22543623, 23091482, 23091482, 23016136, 23016136, 21956423
- SIRT1 (sirtuin 1): PMID 24625878, 24606534, 24434080, 21901281, 24445051
- SLC25A16 (solute carrier family 25 member 16): PMID 23999300, 24063314, 23998915, 21822900, 21904050, 22677568
- SLC2A12 (solute carrier family 2 member 12): PMID 24519932, 23711112, 20010125, 22822162, 22822162, 24524374
- SLC2A2 (solute carrier family 2 member 2): PMID 23129794, 23784717, 25010715, 21621509, 21697425, 24918004
- SLC2A4 (solute carrier family 2 member 4): PMID 22916914, 20164156, 22804725, 24043574, 23711112, 20010125
- SLC2A5 (solute carrier family 2 member 5): PMID 22827929, 24055788, 21980397, 23084044, 23129794, 22366086
- SLC2A9 (solute carrier family 2 member 9): PMID 23349133, 21938742, 22943001, 20613716, 20613716
- SLC5A1 (solute carrier family 5 member 1): PMID 21184084, 20164156, 20089192, 22802189, 22537769, 23689036
- SLC7A1 (solute carrier family 7 member 1): PMID 20354792, 22683338, 21693219, 25038697, 24769698, 22741594
- SOCS3 (suppressor of cytokine signaling 3): PMID 23442673, 22826636, 24085619, 20233219, 23533474, 20222050
- SOD1 (superoxide dismutase 1): PMID 20091408, 22353596, 22919850, 21310393, 21185308, 22947507
- SORD (sorbitol dehydrogenase): PMID 23849111, 22412983, 20514433, 22752999, 20693683, 23498864
- SREBF1 (sterol regulatory element binding transcription factor 1): PMID 22682225, 21447441, 22698815, 21067942, 24042997, 22159273
- ST3GAL4 (ST3 beta-galactoside alpha-2,3-sialyltransferase 4): PMID 24126549, 21840367, 23717483, 21441944, 24602114, 24508943
- TAOK1 (TAO kinase 1): PMID 21704028, 21708140, 20004657, 24585461, 23812758, 22687555
- TLR4 (toll like receptor 4): PMID 24587658, 23687413, 23687413, 24039030, 24549946
- TNF (tumor necrosis factor): PMID 23272249, 22086922, 20800309, 23590153, 19713474, 24875360
- TPM3 (tropomyosin 3): PMID 23754536, 23819696, 21423135, 23161873, 21426864
- TXN (thioredoxin): PMID 20371999, 22733411, 22254090, 19932004, 23064972
- UBL4A (ubiquitin like 4A): PMID 20621833, 24361593, 21609775, 21609775, 23676915, 22677172
- WDTC1 (WD and tetratricopeptide repeats 1): PMID 20889232, 20055755, 22809156, 21185308, 24860874, 20084677
- ZNF273 (zinc finger protein 273): PMID 21447441, 22698815, 23193424, 23888053, 21212096, 23065593

Compound: beta-Levulose
